GTPase activity
Homo sapiens, miEAA, miRPathDB GO Molecular function mature

microRNAs (28):
hsa-miR-1-3p, hsa-miR-663a, hsa-miR-186-5p, hsa-miR-190a-3p, hsa-miR-6752-5p, hsa-miR-200b-3p, hsa-miR-214-3p, hsa-miR-6083, hsa-miR-208a-3p, hsa-miR-5011-5p, hsa-miR-4706, hsa-miR-31-5p, hsa-miR-3692-3p, hsa-miR-429, hsa-miR-19a-3p, hsa-miR-206, hsa-miR-6842-5p, hsa-miR-21-5p, hsa-miR-199a-5p, hsa-miR-208b-3p, hsa-miR-6787-5p, hsa-miR-4278, hsa-miR-126-3p, hsa-miR-483-3p, hsa-miR-1908-5p,
hsa-miR-7110-5p, hsa-miR-200c-3p, hsa-miR-324-5p
